Organism: Mus musculus
Source: Mouse Genome Informatics, Mammalian Phenotype annotations of single-gene genotypes

Genes whose perturbation gives this phenotype (5):
- Dsg3 (desmoglein 3): Dsg3<sqk>/Dsg3<sqk> PMID:25542773
- Hoxa3 (homeobox A3): Hoxa3<tm1Mrc>/Hoxa3<tm1Mrc> PMID:1673020
- Sall3 (spalt like transcription factor 3): Sall3<tm1Apm>/Sall3<tm1Apm> PMID:15282310
- Sox2 (SRY (sex determining region Y)-box 2): Sox2<tm2Lpev>/Sox2<tm3Lpev> PMID:17522155
- Tshz1 (teashirt zinc finger family member 1): Tshz1<tm1Core>/Tshz1<tm1Core> PMID:17586487

Further genes annotated to more specific terms (2):
Foxc1 Gli3

Phenotype: abnormal epiglottis morphology
any structural anomaly of the most superior of the laryngeal cartilages, which is found at the root of the tongue and folds back over the entrance to the larynx during swallowing, preventing inhalation of food or drink
Identifier: MP:0010371
Parent terms: is a abnormal laryngeal cartilage morphology; is a abnormal throat morphology
Child terms with annotated genes: absent epiglottis (2); enlarged epiglottis (1)
